# ZNF518A

Organism: Homo sapiens
Source: miEAA, NPInter precursor

microRNAs (8):
hsa-mir-137 hsa-mir-196a-2 hsa-mir-98 hsa-mir-122 hsa-mir-30c-1 hsa-mir-194-2 hsa-mir-448 hsa-mir-411
